Gene list: GOMF_ADENYLATE_CYCLASE_REGULATOR_ACTIVITY
Species: Homo sapiens
Database: MSigDB 2026.2.Hs, GO molecular function
Description: adenylate cyclase regulator activity
Exact source: GO:0010854

Members (10):
ADGRV1 CALM1 CALM2 CALM3 GNAI1 GNAS GNAZ GRM7 RAF1 RGS2
